Organism: Pseudomonas aeruginosa PAO1
Source: Gene Ontology annotations
Aspect: molecular function
Evidence codes: IBA biological aspect of ancestor; IDA direct assay; IEA electronic annotation

Genes annotated directly (4):
- azu (azurin): enables, IDA PMID:23911566
- czcB: enables, IBA
- PA4359 (ferrous iron transporter A): enables, IEA
- sodB (superoxide dismutase): enables, IEA

Further genes annotated to more specific terms (193):
accD acnA ada adhA adhC alaS antA aprA aruE bfrA bfrB bioB catA catB cc4 ccoP1 clpX coxB cueR cycB cynT cyoA cysS dapE dksA
dnaG dnaJ fda fdhA fdhE folE1 folE2 ftsH fur gbcA gcp gloA gltX hisD hisI hmgA hpcB htpX hutI ileS iscU ispG kynB metE metH
mutM napA nirM nosZ np20 nrdB nrdR nuoB nuoI PA0006 PA0102 PA0107 PA0134 PA0147 PA0148 PA0310 PA0487 PA0529 PA0541 PA0639 PA0665 PA0702 PA0820 PA0962 PA0976
PA1005 PA1125 PA1189 PA1218 PA1521 PA1549 PA1600 PA1673 PA1683 PA1684 PA1792 PA1823 PA1847 PA1865 PA1873 PA1894 PA1897 PA1933 PA2083 PA2102 PA2119 PA2158 PA2188 PA2229 PA2266
PA2275 PA2452 PA2475 PA2482 PA2499 PA2602 PA2807 PA2827 PA2831 PA2839 PA2945 PA3022 PA3054 PA3175 PA3247 PA3306 PA3331 PA3567 PA3596 PA3679 PA3767 PA3768 PA3808 PA3920 PA3982
PA4097 PA4153 PA4191 PA4425 PA4515 PA4530 PA4536 PA4577 PA4604 PA4619 PA4621 PA4676 PA4724 PA4870 PA4875 PA4880 PA4883 PA4928 PA5023 PA5148 PA5181 PA5275 PA5328 PA5491 PA5498
PA5532 PA5536 pcaG pcaH pcoA pcoB pdxA pepA pepN pepP pgm phhA plcB pqqE pqqF priA ptrB pvcD pyrC qor ribA ribB ribD rlmD rne
rnhB rpmJ1 rpoC rubA1 rubA2 sodA thiC ureA ureC ureD ureE ureF ureG uvrA vanA xdhA xdhB xylX

GO term: transition metal ion binding
Binding to a transition metal ions; a transition metal is an element whose atom has an incomplete d-subshell of extranuclear electrons, or which gives rise to a cation or cations with an incomplete d-subshell. Transition metals often have more than one valency state. Biologically relevant transition metals include vanadium, manganese, iron, copper, cobalt, nickel, molybdenum and silver.
Identifier: GO:0046914
Parent terms: is a metal ion binding
Child terms with annotated genes: iron ion binding (71); copper ion binding (12); zinc ion binding (91); nickel cation binding (7); manganese ion binding (12); molybdenum ion binding (9); cobalt ion binding (3)
